childhood astrocytic tumor
Mus musculus, Alliance of Genome Resources disease annotations

Identifier: DOID:3079
Synonyms: juvenile astrocytoma; pediatric astrocytoma
Parent terms: is a malignant astrocytoma
Evidence codes: IEA electronic annotation

Associated genes (1):
- Rtel1 (regulator of telomere elongation helicase 1): implicated via orthology, IEA based on RTEL1 (Hsa)
